GO term: regulation of complement activation, alternative pathway
Species: Homo sapiens
Database: Gene Ontology annotations
Description: Any process that modulates the frequency, rate or extent of the alternative pathway of complement activation.
Identifier: GO:0030451
Synonyms: regulation of complement cascade, alternative pathway
Parent terms: is a regulation of complement activation; is a regulation of innate immune response
Regulates: regulates complement activation, alternative pathway
Child terms with annotated genes: negative regulation of complement activation, alternative pathway (3); positive regulation of complement activation, alternative pathway (3)
Aspect: biological process
Evidence codes: IDA direct assay

Genes annotated directly (3):
- C3 (complement C3): involved in, IDA PMID:28671664
- CFH (complement factor H): involved in, IDA PMID:20378178; IDA PMID:28671664
- CFI (complement factor I): involved in, IDA PMID:28671664

Complexes and other annotated entities (3):
- Complement factor H complex: involved in, IDA PMID:20378178
- Complement factor I complex: involved in, IDA PMID:28671664
- Complement factor I-H-C3b complex: involved in, IDA PMID:28671664

Further genes annotated to more specific terms (6):
CFP CR1 MIR520B MIR520E SUSD4 VSIG4
